Organism: Homo sapiens
Source: ChEA3 tissue library, endocrine glands
Content: genes co-expressed with the factor in samples of this tissue

Co-expressed genes (300):
GGA3, SIN3B, ACHE, XPO7, MLLT6, TERF2IP, ZFAND3, FBRS, MAU2, SRCAP, HECTD3, PPP2R2C, MCM3AP, SETD1B, TBCEL, EDA2R, SRRM2, SUPT6H, RAI1, DMTN, PI4KA, C2orf15, IGSF9, MEF2D, BRD4,
DVL3, TMCC2, MINK1, OSBP2, FCHSD1, RAB3IL1, SH2B1, ZBTB7A, EP300, SLC12A4, KMT2D, SYNGAP1, IP6K1, NDUFB4P11, PHOSPHO1, PRRC2B, CRIP3, YPEL2, RNF19A, NCOR2, TAOK2, USP7, FBXO41, CSNK1D, RCBTB1,
ANKH, RP11-64B16.2, MSL1, TEX14BP, UNC13D, AP2B1, SFSWAP, FOXJ2, AL031664.1, ZBTB4, DDX3X, PHC1P1, CTC-756D1.1, BCL2L2, NBEAL2, HIP1R, OR8B5P, NTAN1, HNRNPH2, CHD3, ZNF142, INPPL1, SDCBPP3, ERICH1, RELL2,
GBF1, SMIM5, MARCHF9, STAT6, UPF1, PRSS22, BICDL2, PKD1P6, TSPYL1, KRTCAP3, SLC8A2, ULK1, CIC, FBXW12, DIAPH1, RP5-1187M17.10, DLG4, NPIPB11, FHIP2B, PDE4A, SH3GLB2, ZMIZ2, MIGA1, CA8, KIF5A,
GNG7, ACIN1, RP11-347H15.5, PTPN23, GPHA2, LARP1, SLC25A38P1, DGCR2, GID8, ZNF746, MAFK, CLIC6, KIFC2, DSC2, CASP10, TAF15, VANGL2, OSBPL2, GYPB, GAB1, LMTK1, ABCC13, MYO6, EXOC7, LENG8,
RP11-42O15.2, ZC3H4, TCEAL6, PPP3CB, ADGRL1, ARAP3, SHC2, PRRC2A, CIBAR1P1, SUOX, EFCAB8, WDR46, SUN1, LYL1, DYNC1LI1, YWHAE, CCRL2, VN1R48P, MEIKIN, FAM193B, RPL12P30, TSPO2, TMIE, TRIM10, PDCL2,
NKD2, RP11-428F18.2, ARG1, DYDC2, SIRT7, TRBV5-1, ATN1, BTNL2, RP11-76H14.2, MTCYBP22, DENND4B, NPEPPS, CR1L, SEMG2, KDM5C, SMIM45, SLC36A1, ATXN2L, MORN4, TTC22, LZTS2, TMEM74B, TTBK1, COPS8P2, CT45A6,
GAK, AC136612.1, RHAG, CD46P1, RAD17P1, RANBP10, HEATR5B, CLCN7, N4BP3, RP11-47F1.1, ABCG2, CCDC174, NATD1, SUPT5H, EPB42, CUL3, DMRTB1, PACS2, ZNF664, ZNF512B, AKAP17A, GABBR1, BPGM, IKZF4, FBXO44,
RP11-700F16.2, EIF2B5, KIAA0232, HNRNPA2B1, CLIC4P1, RTCB, DMRT3, GS1-542M4.3, RP11-64D22.1, GMIP, SEPTIN5, WAC, RP11-363H12.1, GRK2, GPATCH8, NOL4, HIGD1AP16, CEP170B, YPEL3, ABCF1, H1-0, TJP1, OTUD1, CDK11B, HNRNPA1P41,
SORBS1, CFAP206, CBX7, NFIX, WDR59, NCOA6, RNF10, CNNM3, DAZAP2, IQCF1, PRKRIP1, ASAH2, SPTA1, ATOSB, HDAC7, HMGXB3, CHDH, SAFB, TMEM259, HOXB13, RAB11FIP3, PKD1P1, MYO5A, GDI1, GGT7,
LYNX1, PRKD1, ENGASE, TBCD, PAK4, TEAD3, SIX2, AC004019.10, GMPPB, DENND1C, HERC2P2, SDE2, KRIT1, KATNIP, NCKIPSD, RAB17, IRAK1BP1, TOM1L1, ZCCHC14, NKPD1, MACIR, ARF3, ZC3H7B, EIF2AK1, FTLP15,
SLC12A7, STK40, PPME1, ZNF862, MLXIP, MOB1B, ZCWPW1, CXCL16, AC005086.1, PPP1R12C, KCNJ16, RP11-147K6.1, INTS6L, HOXB5, SNRNP200, FAM110C, SERPINI1, SEC22C, RBM6, TOMM40L, SOCS7, DHX40, LRP10, PRDM4, PTGES3P3

Transcription factor: BAZ2A (bromodomain adjacent to zinc finger domain 2A)
